# cellular response to nitrogen starvation

Organism: Macaca mulatta
Source: Gene Ontology annotations
Aspect: biological process
Evidence codes: IBA biological aspect of ancestor

Any process that results in a change in state or activity of a cell (in terms of movement, secretion, enzyme production, gene expression, etc.) as a result of deprivation of nitrogen.

Genes annotated directly: involved in, IBA (13):
- ATG5 (autophagy related 5)
- ATG7 (autophagy related 7)
- BECN1 (beclin 1)
- BECN2 (beclin 2)
- F7C0Z6
- F7HI62
- GABARAP (GABA type A receptor-associated protein)
- GABARAPL1 (GABA type A receptor associated protein like 1)
- GABARAPL2 (GABA type A receptor associated protein like 2)
- LOC702827 (gamma-aminobutyric acid receptor-associated protein)
- MAP1LC3A (microtubule associated protein 1 light chain 3 alpha)
- MAP1LC3B (microtubule associated protein 1 light chain 3 beta)
- MAP1LC3C (microtubule associated protein 1 light chain 3 gamma)

Identifier: GO:0006995
Parent terms: is a cellular response to starvation; is a cellular response to nitrogen levels
